# synaptic signaling via neuropeptide

Organism: Mus musculus
Source: Gene Ontology annotations
Aspect: biological process
Evidence codes: EXP inferred from experiment; IBA biological aspect of ancestor; IDA direct assay; IEA electronic annotation; ISO sequence orthology

Cell-cell signaling to or from a synapse, mediated by a peptide.

Genes annotated directly (11):
- Cck (cholecystokinin): involved in, ISO
- Grid1 (glutamate receptor, ionotropic, delta 1): involved in, IDA PMID:28696429; IEA; ISO
- Grid2 (glutamate receptor, ionotropic, delta 2): involved in, IEA; ISO
- Grm1 (glutamate receptor, metabotropic 1): involved in, IDA PMID:27276689; IEA; ISO
- Nppa (natriuretic peptide type A): involved in, ISO; IEA
- Npy (neuropeptide Y): involved in, EXP (occurs in GABA-ergic synapse; occurs in cerebellum) PMID:22190627; IDA (occurs in GABA-ergic synapse; occurs in cerebellum) PMID:22190627
- Npy1r (neuropeptide Y receptor Y1): involved in, ISO
- Npy5r (neuropeptide Y receptor Y5): involved in, EXP (occurs in GABA-ergic synapse; occurs in cerebellum) PMID:22190627; IDA (occurs in GABA-ergic synapse; occurs in cerebellum) PMID:22190627
- Penk (preproenkephalin): involved in, ISO; IEA
- Prkcg (protein kinase C, gamma): acts upstream of or within, ISO
- Vgf (VGF nerve growth factor inducible): involved in, IBA; ISO

Identifier: GO:0099538
Parent terms: is a synaptic signaling
